# X-linked spermatogenic failure 4

Organism: Xenopus tropicalis
Source: Alliance of Genome Resources disease annotations
Evidence codes: IEA electronic annotation

A spermatogenic failure characterized by azoospermia or oligoasthenoteratozoospermia that has material basis in hemizygous mutation in the GCNA gene on chromosome Xq13.1.

Associated genes (1):
- gcna (germ cell nuclear acidic peptidase): implicated via orthology, IEA based on GCNA (Hsa)

Identifier: DOID:0070595
Synonyms: SPGFX4
Parent terms: is a X-linked monogenic disease; is a spermatogenic failure
